DGIdb Drug Targets 2026
Organism: Homo sapiens
Source: Harmonizome
Sets of proteins targeted by drugs by data aggregation

## [3H]PEMETREXED
Genes: SLC46A1

## LYS[Z(NO2)]-PRO
Genes: SLC15A2, SLC15A1

## ECHINACEA EXTRACT
Genes: IL1B, IL6, PRL, CYP1A2

## TAK-418
Genes: KDM1A

## ANTI-CD27L ANTIBODY-DRUG CONJUGATE AMG 172
Genes: CD70

## COMPOUND 3 [PMID: 23849879]
Genes: KLK5, KLK14, KLK7, ST14

## GLATIRAMER
Genes: EOMES, CLEC16A, IFNAR1, HLA-DRB1, CCR5, TGFB1

## EPOPROSTENOL SODIUM
Genes: PTGIR

## SIMOCTOCOG ALFA
Genes: F8

## ZARDAVERINE
A pyridazinone derivative in which pyridazin-3(2H)-one is substituted at C-6 with a 4-(difluoromethoxy)-3-methoxyphenyl group. It is a phosphodiesterase inhibitor, selective for PDE3 and 4. (Chemical Entities of Biological Interest Ontology, CHEBI_46548)
Genes: HPGD, CYP2C19, CYP1A2

## MRS4174
Genes: P2RY14

## DOTA/EU RELAXIN-3
Genes: RXFP3

## FINGOLIMOD
Genes: S1PR1, S1PR5, KMT2A

## BMS-707035
Genes: INTU

## DARIFENACIN
Genes: CHRM3, CHRM5, CHRM4, CHRM2, CHRM1, CYP2D6

## COMPOUND 26 [PMID: 24673130]
Genes: MAP4K4

## COMPOUND 10B [PMID: 41766566]
Genes: DDT

## TTT-3002
Genes: LRRK2, FLT3

## JTE-151
Genes: RORC

## MAXY-G34
Genes: CSF3R

## COMPOUND 6N [PMID: 31419141]
Genes: NR5A2

## ANTI-PD-L1 MONOCLONAL ANTIBODY FAZ053
Genes: CD274

## IOBENGUANE
Genes: SLC6A2, CYP2D6, NFE2L2

## DACOMITINIB
Genes: ERBB4, ERBB2, EGFR

## GAL-B2-C8
Genes: GALR1, GALR2

## ADO-TRASTUZUMAB EMTANSINE
Genes: ERBB2, TUBB1, PIK3CA

## SPECTINOMYCIN HYDROCHLORIDE
Genes: MRPL36, RPSA

## LY 165,163
Genes: HTR1A

## GLISOXEPIDE
Genes: KCNJ10

## FLEROXACIN
Genes: TOP2A, KDM4E

